Structure: ABprpppapa
Species: Caenorhabditis elegans
Database: Alliance of Genome Resources curated wild-type expression
Description: embryonic cell
Identifier: WBbt:0006044
Parent terms: is a embryonic cell

Genes expressed here (3):
- ten-1 (EGF-like domain-containing protein;Teneurin-1;Tox-GHH domain-containing protein): (Nematoda Life Stage, in situ reporter) PMID:15936327
- egl-18 (Putative transcription factor egl-18): (Nematoda Life Stage, in situ reporter) PMID:11532911
- elt-6 (Transcription factor elt-6): (Nematoda Life Stage, in situ reporter) PMID:11532911
